# Congenital cerebral hernia

Organism: Homo sapiens
Source: Enrichr library DisGeNET
Set type: genes associated with a disease
Resource: https://www.disgenet.org

Genes (49):
AIPL1, ALX4, ARHGAP31, B9D1, B9D2, BBS2, CC2D2A, CEP290, CRB1, CRPPA, CRX, CSPP1, FGFR1, FKTN, FLNB, FRAS1, FREM2, FUZ, GDF6, GRIP1, GUCY2D, IFT140, IMPDH1, IQCB1, KCNJ13,
LAMC1, LCA5, LRAT, MKS1, MMRN1, MSX2, NID1, NMNAT1, PCYT1A, RD3, RDH12, RPE65, RPGRIP1, RPGRIP1L, SPATA7, TCTN2, TMEM107, TMEM216, TMEM231, TMEM237, TMEM67, TULP1, WDPCP, ZSWIM6
